# Aminoacyl-tRNA biosynthesis

Organism: Danio rerio
Source: FishEnrichr library KEGG 2019
Set type: genes taking part in a curated pathway

Genes (62):
mt-td, sars1, mars1, lars1b, dars2, mt-tt, rars1, gatc, aars2, hars, iars2, yars1, mt-tc, kars1, pars2, wars2, gars1, nars2, qrsl1, qars1, mt-tq, gatb, cars2, sars2, mt-tl1,
vars1, mt-tn, mt-th, vars2, iars1, tars1, mars2, rars2, wars1, nars1, tars3, lars2, mt-tw, farsb, mt-tp, mt-tm, mt-tg, ears2, mt-tr, mt-ta, mt-tk, mt-ti, mt-ts1, mt-ts2, aars1,
eprs1, mtfmt, mt-tl2, dars1, mt-ty, farsa, sepsecs, mt-tv, fars2, yars2, cars1, mt-te
